Regulator (lncRNA or gene): ciRS-7
Species: Homo sapiens
Database: LncTarD

Negatively regulated targets (1):
- miR-26a-5p: Atherosclerosis, cell viability(+);cell migration(+);angiogenesis(+);apoptosis process(-);PI3K/AKT signaling pathway(+);JNK/p38 signaling pathway(-); PMID 32053286
